Organism: Caenorhabditis elegans
Source: Alliance of Genome Resources disease annotations
Evidence codes: IEA electronic annotation

Associated genes (160):
- ace-1: implicated via orthology, IEA based on BCHE (Hsa) | marker via orthology, IEA based on ACHE (Hsa)
- ace-2: implicated via orthology, IEA based on BCHE (Hsa)
- ace-3: marker via orthology, IEA based on ACHE (Hsa)
- ace-4: marker via orthology, IEA based on ACHE (Hsa)
- acn-1: marker via orthology, IEA based on ACE (Hsa) | implicated via orthology, IEA based on ACE (Hsa)
- alh-1: implicated via orthology, IEA based on ALDH2 (Hsa)
- alh-2: implicated via orthology, IEA based on ALDH2 (Hsa)
- cat-1 (Major facilitator superfamily (MFS) profile domain-containing protein): marker via orthology, IEA based on SLC18A2 (Hsa) | implicated via orthology, IEA based on Slc18a2 (Rno)
- cdk-4: implicated via orthology, IEA based on Cdk4 (Mmu)
- ced-3: marker via orthology, IEA based on Casp3 (Rno) | implicated via orthology, IEA based on Casp3 (Mmu)
- cest-2.3: marker via orthology, IEA based on ACHE (Hsa)
- cest-35.2: implicated via orthology, IEA based on CEL (Hsa)
- chil-11: marker via orthology, IEA based on CHI3L1 (Hsa)
- chil-13: marker via orthology, IEA based on CHI3L1 (Hsa)
- chil-15: marker via orthology, IEA based on CHI3L1 (Hsa)
- chil-17: marker via orthology, IEA based on CHI3L1 (Hsa)
- chil-18: marker via orthology, IEA based on CHI3L1 (Hsa)
- chil-2: marker via orthology, IEA based on CHI3L1 (Hsa)
- chil-23 (GH18 domain-containing protein): marker via orthology, IEA based on CHI3L1 (Hsa)
- chil-24 (GH18 domain-containing protein): marker via orthology, IEA based on CHI3L1 (Hsa)
- chil-8 (GH18 domain-containing protein): marker via orthology, IEA based on CHI3L1 (Hsa)
- cht-1 (putative endochitinase): marker via orthology, IEA based on CHI3L1 (Hsa)
- clec-86: implicated via orthology, IEA based on REG1A (Hsa)
- cnd-1: implicated via orthology, IEA based on NEUROD1 (Hsa)
- cri-2: marker via orthology, IEA based on TIMP1 (Hsa), TIMP2 (Hsa)
- ctl-1: implicated via orthology, IEA based on Cat (Rno)
- ctl-2: implicated via orthology, IEA based on Cat (Rno)
- ctl-3: implicated via orthology, IEA based on Cat (Rno)
- cyp-23A1: implicated via orthology, IEA based on CYP2R1 (Hsa) | marker via orthology, IEA based on CYP2E1 (Hsa)
- cyp-33A1 (CYtochrome P450 family): implicated via orthology, IEA based on CYP2R1 (Hsa) | marker via orthology, IEA based on CYP2E1 (Hsa)
- cyp-33B1: implicated via orthology, IEA based on CYP2R1 (Hsa) | marker via orthology, IEA based on CYP2E1 (Hsa)
- cyp-33C1: marker via orthology, IEA based on CYP2E1 (Hsa) | implicated via orthology, IEA based on CYP2R1 (Hsa)
- cyp-33C11: marker via orthology, IEA based on CYP2E1 (Hsa) | implicated via orthology, IEA based on CYP2R1 (Hsa)
- cyp-33C12: implicated via orthology, IEA based on CYP2R1 (Hsa) | marker via orthology, IEA based on CYP2E1 (Hsa)
- cyp-33C2 (CYtochrome P450 family): implicated via orthology, IEA based on CYP2R1 (Hsa) | marker via orthology, IEA based on CYP2E1 (Hsa)
- cyp-33C3: marker via orthology, IEA based on CYP2E1 (Hsa) | implicated via orthology, IEA based on CYP2R1 (Hsa)
- cyp-33C4: implicated via orthology, IEA based on CYP2R1 (Hsa) | marker via orthology, IEA based on CYP2E1 (Hsa)
- cyp-33C5: marker via orthology, IEA based on CYP2E1 (Hsa) | implicated via orthology, IEA based on CYP2R1 (Hsa)
- cyp-33C6: implicated via orthology, IEA based on CYP2R1 (Hsa) | marker via orthology, IEA based on CYP2E1 (Hsa)
- cyp-33C7: marker via orthology, IEA based on CYP2E1 (Hsa) | implicated via orthology, IEA based on CYP2R1 (Hsa)
- cyp-33C8: implicated via orthology, IEA based on CYP2R1 (Hsa) | marker via orthology, IEA based on CYP2E1 (Hsa)
- cyp-33C9: implicated via orthology, IEA based on CYP2R1 (Hsa) | marker via orthology, IEA based on CYP2E1 (Hsa)
- cyp-33D1: marker via orthology, IEA based on CYP2E1 (Hsa) | implicated via orthology, IEA based on CYP2R1 (Hsa)
- cyp-33D3: implicated via orthology, IEA based on CYP2R1 (Hsa) | marker via orthology, IEA based on CYP2E1 (Hsa)
- cyp-33E1: implicated via orthology, IEA based on CYP2R1 (Hsa) | marker via orthology, IEA based on CYP2E1 (Hsa)
- cyp-33E2: marker via orthology, IEA based on CYP2E1 (Hsa) | implicated via orthology, IEA based on CYP2R1 (Hsa)
- cyp-34A1: implicated via orthology, IEA based on CYP2R1 (Hsa) | marker via orthology, IEA based on CYP2E1 (Hsa)
- cyp-34A10: marker via orthology, IEA based on CYP2E1 (Hsa) | implicated via orthology, IEA based on CYP2R1 (Hsa)
- cyp-34A2: marker via orthology, IEA based on CYP2E1 (Hsa) | implicated via orthology, IEA based on CYP2R1 (Hsa)
- cyp-34A5: marker via orthology, IEA based on CYP2E1 (Hsa) | implicated via orthology, IEA based on CYP2R1 (Hsa)
- cyp-34A6: implicated via orthology, IEA based on CYP2R1 (Hsa) | marker via orthology, IEA based on CYP2E1 (Hsa)
- cyp-34A7: implicated via orthology, IEA based on CYP2R1 (Hsa) | marker via orthology, IEA based on CYP2E1 (Hsa)
- cyp-34A8: marker via orthology, IEA based on CYP2E1 (Hsa) | implicated via orthology, IEA based on CYP2R1 (Hsa)
- cyp-34A9: implicated via orthology, IEA based on CYP2R1 (Hsa) | marker via orthology, IEA based on CYP2E1 (Hsa)
- cyp-35A1: marker via orthology, IEA based on CYP2E1 (Hsa) | implicated via orthology, IEA based on CYP2R1 (Hsa)
- cyp-35A2: implicated via orthology, IEA based on CYP2R1 (Hsa) | marker via orthology, IEA based on CYP2E1 (Hsa)
- cyp-35A3: marker via orthology, IEA based on CYP2E1 (Hsa) | implicated via orthology, IEA based on CYP2R1 (Hsa)
- cyp-35A4: marker via orthology, IEA based on CYP2E1 (Hsa) | implicated via orthology, IEA based on CYP2R1 (Hsa)
- cyp-35A5: implicated via orthology, IEA based on CYP2R1 (Hsa) | marker via orthology, IEA based on CYP2E1 (Hsa)
- cyp-35B1 (CYtochrome P450 family): marker via orthology, IEA based on CYP2E1 (Hsa) | implicated via orthology, IEA based on CYP2R1 (Hsa)
- cyp-35B2: marker via orthology, IEA based on CYP2E1 (Hsa) | implicated via orthology, IEA based on CYP2R1 (Hsa)
- cyp-35B3: marker via orthology, IEA based on CYP2E1 (Hsa) | implicated via orthology, IEA based on CYP2R1 (Hsa)
- cyp-35C1: marker via orthology, IEA based on CYP2E1 (Hsa) | implicated via orthology, IEA based on CYP2R1 (Hsa)
- cyp-35D1 (putative cytochrome P450 cyp-35D1): marker via orthology, IEA based on CYP2E1 (Hsa) | implicated via orthology, IEA based on CYP2R1 (Hsa)
- cyp-36A1: implicated via orthology, IEA based on CYP2R1 (Hsa) | marker via orthology, IEA based on CYP2E1 (Hsa)
- cyp-44A1 (putative cytochrome P450 CYP44): implicated via orthology, IEA based on CYP27B1 (Hsa)
- dach-1: implicated via orthology, IEA based on CYP2R1 (Hsa) | marker via orthology, IEA based on CYP2E1 (Hsa)
- F46A8.3: marker via orthology, IEA based on Lgals3 (Rno)
- F46H5.4: implicated via orthology, IEA based on Dock8 (Rno)
- F49F1.11: marker via orthology, IEA based on Lgals3 (Rno)
- fat-3: marker via orthology, IEA based on Fads2 (Rno)
- fat-4: marker via orthology, IEA based on Fads2 (Rno)
- gop-1 (Protein CLEC16A homolog): implicated via orthology, IEA based on CLEC16A (Hsa)
- gpx-3: marker via orthology, IEA based on GPX3 (Hsa)
- gpx-4: marker via orthology, IEA based on GPX3 (Hsa)
- gpx-5 (Glutathione peroxidase): marker via orthology, IEA based on GPX3 (Hsa)
- gspd-1: marker via orthology, IEA based on G6PD (Hsa)
- gst-10: implicated via orthology, IEA based on GSTM1 (Hsa)
- gst-23: implicated via orthology, IEA based on GSTM1 (Hsa)
- haf-7 (HAlF transporter (PGP related)): implicated via orthology, IEA based on TAP1 (Hsa), TAP2 (Hsa)
- haf-8: implicated via orthology, IEA based on TAP1 (Hsa), TAP2 (Hsa)
- hda-1: marker via orthology, IEA based on HDAC1 (Hsa), HDAC2 (Hsa)
- hda-2: marker via orthology, IEA based on HDAC3 (Hsa)
- hda-3: marker via orthology, IEA based on HDAC1 (Hsa), HDAC2 (Hsa)
- hel-1: implicated via orthology, IEA based on DDX39B (Hsa)
- hmp-1: implicated via orthology, IEA based on Ctnna2 (Mmu)
- ida-1: implicated via orthology, IEA based on PTPRN (Hsa), PTPRN2 (Hsa), Ptprn (Rno), Ptprn2 (Mmu)
- ins-1 (Insulin-like peptide INSL5): implicated via orthology, IEA based on Ins1 (Mmu), Ins2 (Mmu), Ins2 (Rno)
- lec-7: marker via orthology, IEA based on Lgals3 (Rno)
- lec-8: marker via orthology, IEA based on Lgals3 (Rno)
- let-23: marker via orthology, IEA based on Egfr (Rno)
- lim-7: implicated via orthology, IEA based on ISL1 (Hsa)
- lin-12: implicated via orthology, IEA based on NOTCH4 (Hsa)
- mbd-2: implicated via orthology, IEA based on Mbd2 (Mmu)
- mec-6: marker via orthology, IEA based on PON1 (Hsa)
- mthf-1 (putative methylenetetrahydrofolate reductase (NADPH)): implicated via orthology, IEA based on MTHFR (Hsa)
- ncam-1: marker via orthology, IEA based on NCAM1 (Hsa)
- parp-1: implicated via orthology, IEA based on Parp1 (Mmu)
- pek-1 (Eukaryotic translation initiation factor 2-alpha kinase pek-1): implicated via orthology, IEA based on EIF2AK3 (Hsa)
- pik-1: implicated via orthology, IEA based on Irak3 (Mmu)
- poml-2 (Arylesterase): marker via orthology, IEA based on PON1 (Hsa)
- poml-3: marker via orthology, IEA based on PON1 (Hsa)
- poml-4: marker via orthology, IEA based on PON1 (Hsa)
- ptpn-22: implicated via orthology, IEA based on PTPN22 (Hsa), Ptpn22 (Rno); IEA based on PTPN22 (Hsa)
- ran-1: implicated via orthology, IEA based on RAN (Hsa)
- ric-19: implicated via orthology, IEA based on ICA1 (Hsa)
- rnt-1 (Runt-related transcription factor rnt-1): marker via orthology, IEA based on Runx2 (Rno)
- sbp-1: implicated via orthology, IEA based on SREBF2 (Hsa)
- sli-1: implicated via orthology, IEA based on Cblb (Rno); IEA based on CBLB (Hsa), Cblb (Rno) | marker via orthology, IEA based on Cbl (Rno)
- smf-1: implicated via orthology, IEA based on SLC11A1 (Hsa)
- smf-2: implicated via orthology, IEA based on SLC11A1 (Hsa)
- smf-3: implicated via orthology, IEA based on SLC11A1 (Hsa)
- sod-1: implicated via orthology, IEA based on SOD1 (Hsa)
- sod-2: implicated via orthology, IEA based on SOD2 (Hsa)
- sod-3: implicated via orthology, IEA based on SOD2 (Hsa)
- sod-5: implicated via orthology, IEA based on SOD1 (Hsa)
- sqv-6: implicated via orthology, IEA based on XYLT1 (Hsa)
- srp-8: marker via orthology, IEA based on SERPINA7 (Hsa)
- sta-1: implicated via orthology, IEA based on Stat4 (Mmu)
- tbp-1: implicated via orthology, IEA based on TBP (Hsa)
- timp-1: marker via orthology, IEA based on TIMP2 (Hsa)
- ugt-10 (glucuronosyltransferase): marker via orthology, IEA based on Ugt1a1 (Rno)
- ugt-12: marker via orthology, IEA based on Ugt1a1 (Rno)
- ugt-13: marker via orthology, IEA based on Ugt1a1 (Rno)
- ugt-15: marker via orthology, IEA based on Ugt1a1 (Rno)
- ugt-16: marker via orthology, IEA based on Ugt1a1 (Rno)
- ugt-17: marker via orthology, IEA based on Ugt1a1 (Rno)
- ugt-18: marker via orthology, IEA based on Ugt1a1 (Rno)
- ugt-19: marker via orthology, IEA based on Ugt1a1 (Rno)
- ugt-20 (glucuronosyltransferase): marker via orthology, IEA based on Ugt1a1 (Rno)
- ugt-21: marker via orthology, IEA based on Ugt1a1 (Rno)
- ugt-22: marker via orthology, IEA based on Ugt1a1 (Rno)
- ugt-23: marker via orthology, IEA based on Ugt1a1 (Rno)
- ugt-25: marker via orthology, IEA based on Ugt1a1 (Rno)
- ugt-26: marker via orthology, IEA based on Ugt1a1 (Rno)
- ugt-27: marker via orthology, IEA based on Ugt1a1 (Rno)
- ugt-29: marker via orthology, IEA based on Ugt1a1 (Rno)
- ugt-32: marker via orthology, IEA based on Ugt1a1 (Rno)
- ugt-34: marker via orthology, IEA based on Ugt1a1 (Rno)
- ugt-44: marker via orthology, IEA based on Ugt1a1 (Rno)
- ugt-45: marker via orthology, IEA based on Ugt1a1 (Rno)
- ugt-46: marker via orthology, IEA based on Ugt1a1 (Rno)
- ugt-47 (Putative UDP-glucuronosyltransferase ugt-47): marker via orthology, IEA based on Ugt1a1 (Rno)
- ugt-48: marker via orthology, IEA based on Ugt1a1 (Rno)
- ugt-49: marker via orthology, IEA based on Ugt1a1 (Rno)
- ugt-50: marker via orthology, IEA based on Ugt1a1 (Rno)
- ugt-61: marker via orthology, IEA based on Ugt1a1 (Rno)
- ugt-62: marker via orthology, IEA based on Ugt1a1 (Rno)
- ugt-66: marker via orthology, IEA based on Ugt1a1 (Rno)
- ugt-67: marker via orthology, IEA based on Ugt1a1 (Rno)
- ugt-7: marker via orthology, IEA based on Ugt1a1 (Rno)
- ugt-8: marker via orthology, IEA based on Ugt1a1 (Rno)
- ulp-1: implicated via orthology, IEA based on Senp1 (Mmu)
- unc-25: implicated via orthology, IEA based on GAD2 (Hsa), Gad2 (Mmu); IEA based on GAD2 (Hsa)
- vab-3 (Paired box protein 6 homolog): implicated via orthology, IEA based on PAX4 (Hsa)
- vav-1: marker via orthology, IEA based on Vav1 (Rno)
- W01C8.5: marker via orthology, IEA based on THBD (Hsa)
- W03G11.3: marker via orthology, IEA based on FUCA1 (Hsa)
- Y38H6C.8: implicated via orthology, IEA based on REG1A (Hsa)
- Y94H6A.7: implicated via orthology, IEA based on ACP1 (Hsa)

Further genes annotated to more specific terms (4):
hxk-3 cisd-1 hxk-2 hxk-1

Disease: type 1 diabetes mellitus
A diabetes mellitus that is characterized by destruction of pancreatic beta cells resulting in absent or extremely low insulin production.
Identifier: DOID:9744
Synonyms: autoimmune diabetes; brittle diabetes mellitus; CHILDHOOD ONSET DIABETES MELLITUS; diabetes mellitus, type I; IDDM; IDDM1
Parent terms: is a autoimmune disease of endocrine system; is a primary immunodeficiency disease; is a diabetes mellitus
Child terms with annotated genes: Wolcott-Rallison syndrome (1); immune dysregulation-polyendocrinopathy-enteropathy-X-linked syndrome (1); type 1 diabetes mellitus 2 (3); type 1 diabetes mellitus 7 (1); Wolfram syndrome (1)
